# Car5a

Organism: Mus musculus
Source: miEAA, miRTarBase mature

microRNAs (8):
mmu-miR-1896, mmu-miR-3064-5p, mmu-miR-3085-3p, mmu-miR-3087-3p, mmu-miR-3110-5p, mmu-miR-3113-5p, mmu-miR-3470b, mmu-miR-5125
